# integral component of postsynaptic membrane

Organism: Homo sapiens
Source: Harmonizome dataset SynGO Synaptic Gene Annotations
Set type: biological term
Association: gene-biological terms associations from curated gene annotations
Measurement: association by literature curation

Genes (120):
ABHD6 ADGRB1 ADGRL2 ADGRL3 ADORA1 ADORA2A ADRA1D ADRA2A ADRA2C ADRB2 ATP2B2 CACNA1A CACNA1C CACNA1D CACNA1E CACNA1H CACNG5 CADM1 CADM2 CANX CDH2 CDH9 CHRM1 CHRM2 CHRNA6
CHRNA7 CLCN3 CLMP CNR2 CSPG5 DAGLA DRD1 DRD2 DRD4 EPHA4 EPHB2 FLRT2 FLRT3 FXYD6 GABBR1 GABBR2 GABRA5 GABRB3 GABRD GABRE GABRR3 GPER1 GRIA1 GRIA2 GRIA3
GRID1 GRIK2 GRIK4 GRIK5 GRM1 GRM2 GRM3 GRM5 HCN1 HTR2A HTR3A HTR7 ITGA3 ITGA5 ITGB1 ITGB4 KCNA1 KCNA2 KCNA3 KCNA4 KCNC1 KCNC3 KCNC4 KCND2 KCNJ2
KCNJ4 KCNN2 KCNQ2 KCNQ3 KCNQ5 LPAR1 LRRTM1 NCAM1 NELL1 NELL2 NRCAM NTRK3 OPRK1 OPRM1 P2RX1 PCDH10 PCDH17 PCDH8 PLXNB1 PRRT1 PTCH1 SDC2 SEMA4D SEZ6L SLC1A1
SLC1A6 SLC1A7 SLC6A1 SLC6A11 SLC6A3 SLC6A4 SLC6A6 SLC6A8 SLC6A9 SLC8A1 SLC8A2 SLC8A3 SLITRK1 SLITRK2 SLITRK3 STX4 SUSD4 TACR1 TRPC1 TRPV1
